Set: hpgd
Organism: Homo sapiens
Source: Harmonizome dataset GeneRIF Biological Term Annotations
Set type: biological term
Association: gene-biological term associations from literature-supported statements describing functions of genes
Measurement: association by literature curation
hydroxyprostaglandin dehydrogenase 15-(NAD). This gene encodes a member of the short-chain nonmetalloenzyme alcohol dehydrogenase protein family. The encoded enzyme is responsible for the metabolism of prostaglandins, which function in a variety of physiologic and cellular processes such as inflammation. Mutations in this gene result in primary autosomal recessive hypertrophic osteoarthropathy and cranioosteoarthropathy. Multiple transcript variants encoding different isoforms have been found for this gene. [provided by RefSeq, Mar 2009] (NCBI Entrez Gene Database, 3248)

Genes (7):
- ABCC4 (ATP binding cassette subfamily C member 4 (PEL blood group))
- CYP4F8 (cytochrome P450 family 4 subfamily F member 8)
- EPHX2 (epoxide hydrolase 2)
- HPGD (15-hydroxyprostaglandin dehydrogenase)
- PLA2G7 (phospholipase A2 group VII)
- PTGS2 (prostaglandin-endoperoxide synthase 2)
- SLCO2A1 (solute carrier organic anion transporter family member 2A1)
